Organism: Homo sapiens
Source: Harmonizome dataset Phosphosite Textmining Biological Term Annotations
Set type: biological term
Association: protein-biological term associations by occurrence of biological term in abstracts of publications describing phosphosite on protein
Measurement: association by text-mining

Genes (117):
PRKCB, H3-3B, TP53, L1CAM, SLC26A4, IL7R, PTPN11, CTNND2, RPS19, CDK1, NOS3, MAP3K9, DLG4, AQP2, GJA1, CEBPB, MAP2K1, SLC12A3, TGM2, NEK6, NME2, PRKAA2, TARDBP, PRKAB1, NFKBIA,
H2AX, CHEK2, CAPZA1, ATF2, NPHS1, RAB24, TH, CHUK, RPS6, SP1, PRDX1, PLN, KRT18, NPR2, TNNI3, GSK3B, PTPN6, CHRNA4, CAV1, PRKCD, IRS1, PTK2, PRKAB2, SYN1, SYN2,
CD36, AQP4, CDX2, MAPT, GRIA1, EIF2S1, NFKB1, ACACA, GRIN2B, MAP2K2, SRPK1, NPR1, NCAPH, H3C1, CREB1, SNCA, EIF2AK3, RPS6KB1, RPS6KA5, GRIA2, PDE10A, H2BC3, MAPK1, HSPB6, ATM,
AKT1, AGTR1, FOXO1, CALD1, CRYAB, DUSP6, CAMK2A, STAT1, RAF1, PAK2, CDC25C, CHEK1, DLG2, MAP3K14, PXN, SRC, PSMA2, ESR1, RELA, CSNK2B, PDPK1, STAT3, MAPK3, EIF2B5, PRKAA1,
RB1, STAT5A, AMPH, IKBKB, BCL10, VIM, TNNT2, KRT8, MAP3K7, S100A9, MIP, CC2D1A, H3C2, NME1, RIGI, SYN3, MARCKS

Gene list: immunoblot
